microRNA set: forebrain morphogenesis
Species: Homo sapiens
Database: miEAA, miRPathDB GO Biological process mature

microRNAs (3):
hsa-miR-193a-3p, hsa-miR-200a-5p, hsa-miR-20a-3p
